# Decreased Fetal Size MP:0004200

Organism: Mus musculus
Source: Enrichr library MGI Mammalian Phenotype Level 4 2024
Set type: genes associated with a phenotype
Resource: http://www.informatics.jax.org/

Genes (160):
Safb, Kat6a, Pole3, Kitl, Nedd4, Tnip1, Pdgfa, Smarcad1, Vangl2, Nfib, Psen1, Rxra, Abca12, TP63, Pax6, Slc7a7, Pole4, Ppard, Bmp7, Hlx, Itgb1, Cdkn1c, Wiz, Bmper, Mia3,
Mmachc, Myc, Kidins220, Lsr, Mad2l2, Pth1r, Caprin1, Kit, Tmem94, Ihh, Met, Col27a1, E2f4, Mcm3, Rec8, Carm1, Lmnb1, Larp7, Lamc1, Frs2, Cntrl, Elp2, Slc38a4, Dgkd, Hspa5,
Mgat2, Daam1, Ctdp1, Elovl4, Dhfr, Hemgn, Phf20, Nxn, Gcn1, Med31, Lig4, Hic1, Rnaseh2a, Pak1ip1, Polr2a, Shh, Cxcr4, Mnt, Glg1, Dppa4, Nsd2, Baz1b, Nova1, Fst, Vcan,
Cadm1, Tex19.1, Chd2, Kdm6b, Foxc1, Samd1, Pogz, Trim71, Grb10, Smc6, Dlg1, Cpap, Fgf10, Fos, Eri1, Gjb2, Lifr, Ahdc1, Flnc, Alkbh1, Cul4b, Nipbl, Csf2, Asap1, Gabpa,
Sp2, Sod2, Scrib, Ing5, Mest, Ybx1, Zswim8, Chat, Casc3, Fgfr2, Atg101, Ano6, Plxnd1, Jak1, Pknox1, Kdm2b, Aff3, Lama5, Pign, Atf4, Pds5a, Pomgnt2, Stag1, Kcnj13, Fbxw8,
Creb1, Kat2a, Lpar4, Nprl3, Stx1a, Ghr, Trpm6, Psmf1, Col2a1, Brd7, Ccp110, Rb1, Cited2, Patz1, Nog, Baiap2, Akt1, Atp23, Birc6, Ssr1, Tnnt3, Pgap1, Sucla2, Otud6b, Morf4l1,
Rgcc, Senp1, Ski, Mnx1, Eef2, Egfr, Impa1, Fubp1, Meis2, Mycn
